NPAS2
Mus musculus, Enrichr library JASPAR PWM Mouse 2025

Set type: genes with a predicted binding motif of a transcription factor near the promoter
Resource: https://jaspar.elixir.no/

Genes (1300):
6430548M08Rik Aadacl4 Aatf Abca13 Abcb1b Abcb4 Abcc10 Abhd16b Abo Abracl Acaa1a Ache Ackr5 Acod1 Acot1 Acot9 Acox3 Acsbg2 Actn2 Adad2 Adam11 Adam22 Adamdec1 Adap1 Adat3
Adck5 Adcy1 Adcy8 Adgrb2 Adgrf3 Adora3 Adsl Adtrp Aff3 Ago2 Agpat5 Ahctf1 Ahr Ak2 Ak7 Akap10 Aldh1a1 Aldh1l2 Aldh3b2 Alg9 Alkbh3 Aloxe3 Alyref Amdhd2 Amer2
Amfr Amz1 Ankfn1 Ankfy1 Ano1 Anp32b Antxr1 Anxa6 Anxa7 Aoc1 Ap5z1 Apex1 Apoc4 Apod Apol7a Aqp11 AQP12B Arap1 Arhgap12 Arhgap39 Arhgap45 Arhgef18 Armc3 Armc9 Armcx1
Asb15 Asb17 Asdurf Asgr2 Asic1 Aspscr1 Atg3 Atg4d Atp13a2 Atp6v1a Atp6v1e2 Atp8b1 Atp9b B3gnt2 B3gnt5 B3gnt9 Bag2 Bag3 Baiap2 Barx2 Bax Bbs5 Bcl2a1a Bdh1 Best3
Bet1l Bex3 Bex4 Bhlha15 Bhlhe23 Bloc1s3 Bmerb1 Bmp3 Bnip5 Bpifa1 Bpifa3 Btbd9 C1qa C1qb C1qtnf2 C1qtnf5 C2cd2 C2cd4c C4a Ca12 Ca6 Cacna1f Cacul1 Camkk2 Capns2
Capsl Casc3 Catsper3 Catsper4 Catspere1 Cavin4 Cbr3 Cc2d1b Ccdc116 Ccdc117 Ccdc125 Ccdc171 Ccdc179 Ccdc39 Ccdc73 Ccdc9 Ccl20 Ccn3 Ccnd2 Ccne2 Ccno Cct7 Cd151 Cd163 Cd164
Cd177 Cd19 Cd244a Cd300c Cd300lf Cd47 Cdc34 Cdca8 Cdcp1 Cdh15 Cdk18 Cdk20 Cdk4 Cdk6 Cdk8 CEACAM21 Cecr2 Cela2a Cenpl Cenpt Cep295 Cep97 Cerkl Cers3 Cers6
Ces1g CES2 Cfap20 Cfap97d1 Cgas Cgn Chac1 Chchd4 Chd1l Chd6 Chek1 Chga Chrm1 Chrm4 Ciart Ciita Cimip7 Ckm Clcn7 Clcnka Cldn10 CLDN34 Cldn4 Clec2d CLEC4C
Clec4n Clstn1 Cmtm1 Cmtm8 Cndp2 Cngb3 Cnksr3 Cnn1 Cnnm1 Cnnm3 Cnot6 Cnrip1 Cntd1 Cntn3 Coa3 Coa4 Coasy Col15a1 COMMD3-BMI1 Comt Comtd1 Cops7a Cox4i2 Cplx3 Cpsf2
Cpvl Crb1 Creb1 Creb5 Crls1 Crmp1 Crtam Crtc1 Cryba4 Cspg5 Cst3 Cst7 CST9L Csta1 Cstb CTAG1B Ctbp2 Cthrc1 Ctsa Ctsd Ctu2 Ctxn2 Cul7 Cuta Cwc22
Cwc27 Cxadr Cxcl17 Cxcl3 Cxcr4 Cyb561 Cyb5b Cyb5r1 Cyp27a1 CYP3A5 CYP4F12 CYP4F8 Cyp4v3 D130043K22Rik Dars2 Dbn1 Dcaf13 Dcps Dct Dctpp1 Ddah1 Ddo Ddx18 Ddx20 Ddx56
Deaf1 Defa6 DEFB118 DEFB121 DEFB132 Degs1 Denr Dgcr2 Dhdh Dhodh Dhrs7c Dhx40 Dlg1 Dlx2 Dmac2 Dmap1 Dnaaf6 DNAH7 Dnajc5 Dnal4 Dnlz Dnpep Dntt Dolk Dpep1
Dph3 Dpm2 Dpp10 Dpp7 Dsc3 Dsg1a Dtd2 Dtx4 Duox1 Dusp12 Dusp2 Dusp9 Dvl2 Dync2i1 DYNLT2 Dynlt2b Dynlt5 Dyrk1b Dyrk2 E2f4 Ear3 Ears2 Echdc3 Edem2 Edf1
Edn3 Efcab12 Efna1 Eid1 Eif3j1 EIF5AL1 Elavl2 Elk4 Elof1 Emd En2 Eno1 Entpd4 Epb41l2 Epcam Epn1 Drc3 Eps8l3 Epx Eral1 Ercc5 Ercc8 Erg Erich5 Erlin1
Erln Esx1 Etf1 Eva1c F8 Fabp1 Fabp12 Fam110a Fam163b Fam168b Fam178b Fam181a Fam184b Fam217b Fam237b Fam240a Fam32a FAM9B Fancf Fars2 Fasn Fastkd1 Fastkd3 Fbll1 Fbln1
Fbn1 Fbxo41 Fbxw2 FCGR2C Fem1c Ffar2 Fgd3 Fgf22 Fgf6 Fkbp8 Fktn Flacc1 Flcn Fmnl2 Fn3k Folr2 Foxf1 Foxl2 Foxp3 Foxred2 Frk Fsbp Fundc2 Fyco1 Fzd9
G6pc1 G6pc3 Gaa Gadd45g Gal3st3 Galnt18 Galnt9 Galntl6 Galp Galr3 Garem2 Gas2 Gbp4 Gbp5 Gbx2 Gcat Gdf15 Gdf9 Gemin4 Gemin7 Get3 Gfm1 Gga2 Gid4 Gigyf2
Gjb2 Gjb4 Gjd3 Glcci1 Glyr1 Cycs Gna14 Gnai1 Gnb2 Gnl1 Gnpat Gnpda1 Gnpnat1 Gns Golt1a Gpatch1 Gpd1 Gphb5 Gpkow Gpnmb Gpr146 Gpr18 Gpr180 Gpr37 Gpr83
Gprin1 Gpx6 Gramd4 Grid2ip Grxcr1 Gsdma Gsdmc Gskip Gspt1 Gstm1 Gstp1 Gtf2h1 GTF2H2C GTF2IRD2B Gucy2f H2al3 H2bc13 H2bc4 H2BC5 Hamp Havcr1 Hbq1a Hc Hcn1 Hdac2
Hdgf Hdhd3 Heca Helt Henmt1 Hepacam2 Hexd Hhipl1 HLA-DMB Hmces Hmgxb4 Hmox1 Hnrnpc Hnrnpf Homer2 Hook2 Hook3 Hpcal4 Hpdl Hpgds Hps3 Hps5 Hrc Hrnr Hs3st6
Hsd17b2 Hsd17b3 Hsd3b1 Hspa1b Hspbap1 Hspd1 Hspe1 Hspg2 Htra2 Ice2 Ifi211 Ifne Ift27 Igfn1 Igsf9b Il12rb2 Il13ra1 Il16 Il17b Il17d Il2 Il20 Il23a Il27ra Ilf3
Impdh2 Ino80 Inpp5j Insc Insig1 Insig2 Iqcf5 Irak4 Irf7 Irgm1 Itgb2 Itgb3 Itgb4 Itgb6 Itgb7 Itm2c Itpr3 Jmjd4 Jmjd8 Josd2 Jph1 Jpt2 Kansl1 Kat8 Kbtbd11
Kcna10 Kcng1 Kcnh4 Kcnj12 Kcnk18 Kcnmb3 Kcnn4 Kcnq5 Kdm4b Keap1 Khk Kics2 Kif19a Kiss1 Klf15 Klhdc8a Klhdc9 Klhl23 Klhl30 Klk1 Klk6 Klrc1 Kmo Kng1 Kptn
KRTAP10-11 KRTAP13-3 Krtap24-1 KRTAP4-3 KRTAP4-5 Krtcap2 Lactb2 Lad1 Lama2 Lama5 Lamp1 Lancl3 Lap3 Lars2 Ldah Ldhd Lemd1 Lingo3 Lix1 Llph Lman1 Lmbr1 Lmnb2 Lmntd2 Lmtk3
Lmx1a LOC102724560 LOC107987479 LOC112694756 Lpar2 Lrfn2 Lrfn4 Lrif1 Lrig1 Lrig3 Lrit1 Lrmda Lrp5 Ly6g6f LY6S Ly9 Lyrm4 LYZL2 Lztfl1 Lzts1 Mageb6-ps Magix Magt1 Mal2 Maoa
Map3k20 Map4k2 Map7d2 Mapkapk3 Mapre1 Marf1 Mbtd1 Mcc Mcph1 Mcrip1 Mcrip2 Mdn1 Med18 Meikin Meioc Meox1 Metap1d Metap2 Mettl3 Mex3d Mfap1a Mfsd1 Mgam2-ps Mgll Mgmt
Micu1 Mipep Mks1 Mllt11 Mlycd Mmachc Mmp12 Mmp13 Mnat1 Mns1 Mobp Mogat2 Mpg Mpp2 Mpp3 Mpp4 Mpp7 Mpst Mrgprx1 Mrm1 Mrm2 Mrpl30 Mrpl34 Mrpl37 Mrps24
Msantd5 Msh2 Msl2 Msmb Mt3 Mtcl1 Mtdh Mthfd2l Mthfr Mtnr1a Mtrr Mtx3 Muc20 Musk Mxi1 Mycl Myh7b Myl10 Myo19 Myo1h Myom3 Myoz3 Naa50 Naa60 Napsa
Nat10 Nat8 Natd1 Ncapg Nceh1 Nckap5 Nde1 Ndel1 Ndufa5 Ndufb11 Nectin2 Neurl1a Neurl2 Neurod1 Nfe2l3 Nfkb2 Nipal1 Nipal2 Nkapd1 Nkd1 Nkx1-2 Nlrp14 Nlrp4e Nlrp9b Nme1
Nme4 Nnt Noc3l Arc Nop2 Noto Nox3 Nppa Nppc Npvf Npw Nrg4 Nrp2 Ntrk2 Nubp2 Nubpl Nudt11 Nudt16l1 Nup188 Nup50 Nup85 Nutf2 Nxf2 Nxpe4 Oas1b
Obp2b Odad3 Odad4 Ogfod3 Ola1 Olfm1 Oplah Or10a3 Or10ad1 OR10H2 Or10q1 Or11h4 OR14A2 OR14C36 Or1n1 Or2ag2 OR2L8 OR2T5 Or2w1 Or2y1 Or3a1 OR4A16 Or4b1 Or4c11 Or4c15
Or4d10 Or4d2 Or4d6 Or4f6 OR4X2 OR52E6 Or56b2 Or5an1 Or5b3 OR5BS1 OR5P2 OR5T3 OR5W2 OR7A17 OR7D4 Or8a1 Or8d1 OR8G5 Or8k3 Or9i1 Osgep Otop1 Oxct2a Oxnad1 Oxtr
Pabpn1 Paics Pank1 Papola Papss2 Pard3 Parp16 Pbxip1 Pcdha4 Pcdhb14 Pcdhb3 Pcdhb4 Pcdhb5 Pcmtd2 Pcnx4 Pcsk9 Pdcd2l Pdgfc Pdia5 Pdk2 Pdpk1 Pelo Perp Pex11a Pex11g
Pex39 Pfdn6 Pfkm Pgam5 Pgap1 Pgrmc2 Phb1 Phc2 Pheta1 Phkg1 Piezo2 Pigk Pigw Pih1d2 Pitpnb Pitrm1 Piwil1 Piwil2 Pkhd1 Pkn1 Pla2g4a Plbd1 Plcb3 Plcl2 Plin3
Plin5 Plp2 Plpp6 Pltp Plxnb1 Pnldc1 Pno1 POLR2J3 Pot1a Pp2d1 Ppargc1b Ppfia2 Ppm1a Ppm1h Ppp1r1b PPP1R2B Ppp1r3b Ppp1r3g Ppp4r4 Ppp5c Ppy Pradc1 PRAMEF7 Prdm15 Prdm2
Prdm4 Prdx5 Prelid3a Prkcsh Prkg2 Prl Prmt1 Prmt3 Proc Prok2 Prop1 Proz Prpf18 Prr3 Prss2 Prss41 Psmb10 Psme3 Psmg3 Ptbp1 Ptchd4 Ptgdr2 Ptges2 Ptov1 Ptp4a1
Ptpn1 Ptprh Ptprs Pts Pus7l Pvr PWWP4 Pxdc1 Pmp22 Pyroxd1 Rab18 Rab24 Rab37 Rab7b Rad9a Radil Raet1e Ralgapa2 Ranbp1 Ranbp2 Rangrf Rars1 Rasal1 Rassf1 Rbbp8
Rbm15b Rbms2 Rcan1 Rcbtb1 Rcvrn Rdh16 REG1B Rep15 Retnlb Rev1 Rflna Rgs14 Rgs3 Rgs6 Rgs7 RHOXF1 Ric8a Rassf4 Ring1 Rnase12 Rnase9 Rnasel Rnd1 Rnf11 Rnf138
Rnf166 Rnf19a Rnf212 Rnf26 Rora Rpf2 Rpl10l Rpl11 Rpl14 Rpl15 Rpl35 Rpl3l Rragb Rragd Rsad1 RSPH3 Rsu1 Rtcb S100a9 S100z Sack1f Sae1 Sar1a Scara5 Scart1
Scel Scml2 Scn2b Scn3b Scnn1g Sco2 Scp2d1 Scrn2 Scx Sec14l1 Sec16a Sec63 Sectm1b Seh1l Selenbp1 Selenom Senp2 Septin9 SERPINA1 SERPINA3 Serpina6 SERPINB1 SERPINB3 Serpinb6a Serpinb9
Serpine1 Sftpb Sftpc Sgf29 Sgk1 Sgms2 Sgpp2 Sh3bgrl Sh3bp5 Sh3pxd2b Shank1 Shank2 Shisa2 Shmt1 Shmt2 Sigirr Sim2 Sin3b Sir2l1 Sirpb1a Six1 Six5 Slamf8 Slamf9 Slc12a4
Slc12a5 Slc16a12 Slc17a9 Slc20a1 Slc22a5 Slc24a1 Slc25a10 Slc25a15 Slc25a2 Slc25a32 Slc25a41 Slc26a2 Slc36a1 Slc39a9 Slc44a3 Slc51a Slc61a1 Slc6a15 Slc6a2 Slc6a20b Slc7a1 Slc7a5 SLCO1A2 SLCO1B1 Slco2b1
SLCO6A1 SLFN11 SLFN12L Sltm Smco3 Smg7 Smim17 Smim22 Smim24 Smim38 Smim40 Smim44 Smlr1 Smyd2 Snai2 Snrpa Sntn Snx8 Socs5 Sox8 Sp9 Spag9 Spam1 Spata16 Spata17
SPATA31A1 Spata32 Spdef SPIN2B Spns1 Spocd1 Spop Sppl3 Spsb3 Srbd1 Srms Srpx2 Ss18l1 SSX4B Stap2 Stard13 Stc2 Stk4 Stk40 Stmn1 Stmn4 Stmp1 Ston2 Stxbp5l Sulf2
Sult2a1 Sult2b1 Sumo2 Supt16 Sv2b Svbp Svs3a Syce1l Sycn Sycp1 Sycp2 Sycp3 Syf2 Syt13 Syt5 Syt9 Tac4 Taf1c Taf4b Taf5l Taf6l Taf7l Taf8 Tanc2 Tarbp1
TAS2R10 TAS2R14 Tas2r146-ps1 Tasp1 Tbc1d13 Tbkbp1 Tceal6 Tcf7l2 Tcl1 Tcof1 Tdg Tdrd1 Tdrd9 Tef Tekt1 Tektip1 Tenm3 Tex13d Tfdp1 Tgfb2 Tgm2 Thap1 Thbs3 Thg1l Thoc5
Thumpd2 Timm10 Timm44 Tle6 Tlr1 Tm2d3 Tmc2 Tmco4 Tmed2 Tmem117 Tmem120b Tmem125 Tmem204 Tmem213 Tmem214 Tmem266 Tmem268 Tmem270 Tmem43 Tmem80 Tmem86a Tmem91 Tmem97 Tmem98 Tmigd3
Tmt1a Tnfaip3 Tnfaip8l1 Tnfrsf12a Tnfrsf18 Tnfrsf8 Tnk1 Tnpo2 Tob1 Tom1l2 Topors Tpgs1 Tph2 Tpp2 Tpsb2 Tpst1 Traf3 Traf6 Trappc5 Trappc6a Trappc9 Treml1 Trhde Trim2 TRIM22
Trim46 Trim5 Trim55 Trim68 Trim71 Trmo Trmt2a Trmt9b Trpm7 Tsc22d4 Tsen54 Tsku Tspan1 Tspan5 Tssk2 Tstd1 Ttll3 Ttr Tubb4a Tubgcp2 Txn2 Txnrd2 Tyrobp Tyw5 Uba1
Ubald1 Ubap2l Ube2b Ube2q1 Ubfd1 Ubiad1 Ubl4a Ubn1 Ubxn10 Ugt1a6a Ugt1a7c Uprt Uqcc4 Uqcrq Urad Usp15 Usp28 Utp18 Uts2 Vac14 Vamp2 Vdac1 VN1R4 VN1R5 Vps26a
Vps26c Vps33a Vps50 Vsig2 Vwa2 Vwa5a Vwa5b2 Wasf3 Wdr20 Wdr31 Wdr47 Wdr88 Wdr93 Wee1 Wnt10a Wnt9a Wwox Xpo5 Xrra1 Zbtb1 Zbtb21 ZC3H11C Zdhhc23 Zdhhc6 Zfp263
Zfp341 Zfp367 Zfp445 Zfp526 Zfr2 Zmym6 Zmynd8 ZNF233 ZNF34 ZNF395 ZNF429 ZNF444 ZNF510 ZNF582 ZNF627 ZNF713 ZNF724 ZNF747 ZNF780A ZNF845 Znrd2 Sp2 Zscan10 Zscan18 Zscan26
